Disease: Stargardt disease 3
Species: Homo sapiens
Database: GenCC gene-disease validity submissions
Identifier: MONDO:0010819

Genes (1):
- ELOVL4 (ELOVL fatty acid elongase 4): strong (autosomal dominant, Labcorp Genetics (formerly Invitae)) PMID:10634627 PMID:11138005; definitive (autosomal dominant, G2P) PMID:11138005 PMID:11726641
